myelin assembly
Homo sapiens, Gene Ontology annotations

The process in which the wraps of cell membrane that constitute myelin are laid down around an axon in the central or peripheral nervous system.

Identifier: GO:0032288
Synonyms: myelin sheath assembly
Parent terms: is a cellular component assembly involved in morphogenesis; part of myelination
Child terms with annotated genes: paranodal junction assembly (5); central nervous system myelin formation (5); peripheral nervous system myelin formation (2)
Aspect: biological process
Evidence codes: IBA biological aspect of ancestor; IDA direct assay; IEA electronic annotation; ISS sequence or structural similarity

Genes annotated directly (6):
- GPC1 (glypican 1): involved in, ISS
- MBP (myelin basic protein): involved in, IDA PMID:22524708
- PALS1 (protein associated with LIN7 1, MAGUK p55 family member): involved in, IEA
- PLLP (plasmolipin): involved in, IDA PMID:26002055
- PMP22 (peripheral myelin protein 22): involved in, IBA
- TPPP (tubulin polymerization promoting protein): involved in, ISS; IEA

Further genes annotated to more specific terms (12):
- UGT8 (UDP glycosyltransferase 8)
- EPB41L3 (erythrocyte membrane protein band 4.1 like 3)
- MAG (myelin associated glycoprotein)
- CNTN1 (contactin 1)
- ABCA2 (ATP binding cassette subfamily A member 2)
- TENM4 (teneurin transmembrane protein 4)
- NCMAP (non-compact myelin associated protein)
- MIOS (meiosis regulator for oocyte development)
- DICER1 (dicer 1, ribonuclease III)
- ANK2 (ankyrin 2)
- CD9 (CD9 molecule)
- CNTNAP1 (contactin associated protein 1)
